DDX50 (Homo sapiens): relations recorded in MSigDB transcription factor motif sets

DDX50 has its expression controlled by E2F1; E4F1; ELK1; ETV7; GABPA; GABPB1; GABPB2; MAF; MAZ; MEIS1; SP1; TFDP1.